GRK5
Homo sapiens, Harmonizome dataset PhosphoSitePlus Substrates of Kinases

G protein-coupled receptor kinase 5. This gene encodes a member of the guanine nucleotide-binding protein (G protein)-coupled receptor kinase subfamily of the Ser/Thr protein kinase family. The protein phosphorylates the activated forms of G protein-coupled receptors thus initiating their deactivation. It has also been shown to play a role in regulating the motility of polymorphonuclear leukocytes (PMNs). [provided by RefSeq, Jul 2008] (NCBI Entrez Gene Database, 2869)

Link: http://www.ncbi.nlm.nih.gov/gene/2869
Set type: kinase
Association: substrate-kinase associations from low-throughput or high-throughput phosphoproteomics data
Measurement: association by data aggregation

Genes (6):
- ST13 (ST13 Hsp70 interacting protein)
- SNCA (synuclein alpha)
- OPRM1 (opioid receptor mu 1)
- GRK5 (G protein-coupled receptor kinase 5)
- TP53 (tumor protein p53)
- ADRB2 (adrenoceptor beta 2)
